Organism: Homo sapiens
Source: Harmonizome dataset Reactome Pathways 2024
Set type: pathway
Association: protein-pathway associations from curated pathways
Measurement: association by literature curation

Genes (26):
- ESRP1 (epithelial splicing regulatory protein 1)
- ESRP2 (epithelial splicing regulatory protein 2)
- GTF2F1 (general transcription factor IIF subunit 1)
- GTF2F2 (general transcription factor IIF subunit 2)
- HNRNPA1 (heterogeneous nuclear ribonucleoprotein A1)
- HNRNPF (heterogeneous nuclear ribonucleoprotein F)
- HNRNPH1 (heterogeneous nuclear ribonucleoprotein H1)
- HNRNPM (heterogeneous nuclear ribonucleoprotein M)
- NCBP1 (nuclear cap binding protein subunit 1)
- NCBP2 (nuclear cap binding protein subunit 2)
- POLR2A (RNA polymerase II subunit A)
- POLR2B (RNA polymerase II subunit B)
- POLR2C (RNA polymerase II subunit C)
- POLR2D (RNA polymerase II subunit D)
- POLR2E (RNA polymerase II, I and III subunit E)
- POLR2F (RNA polymerase II, I and III subunit F)
- POLR2G (RNA polymerase II subunit G)
- POLR2H (RNA polymerase II, I and III subunit H)
- POLR2I (RNA polymerase II subunit I)
- POLR2J (RNA polymerase II subunit J)
- POLR2K (RNA polymerase II, I and III subunit K)
- POLR2L (RNA polymerase II, I and III subunit L)
- PTBP1 (polypyrimidine tract binding protein 1)
- RBFOX2 (RNA binding fox-1 homolog 2)
- TIA1 (TIA1 cytotoxic granule associated RNA binding protein)
- TIAL1 (TIA1 cytotoxic granule associated RNA binding protein like 1)

Gene set: FGFR2 alternative splicing
Link: https://reactome.org/PathwayBrowser/#/R-HSA-6803529
